# WW domain binding

Organism: Mus musculus
Source: Gene Ontology annotations
Aspect: molecular function
Evidence codes: IDA direct assay; IEA electronic annotation; IPI physical interaction; ISO sequence orthology; ISS sequence or structural similarity

Binding to a WW domain of a protein, a small module composed of 40 amino acids and plays a role in mediating protein-protein interactions via proline-rich regions.

Genes annotated directly (12):
- Litaf (LPS-induced TN factor): enables, ISS; IEA; ISO
- Ndfip1 (Nedd4 family interacting protein 1): enables, IPI with Nedd4 (has input Nedd4) PMID:11748237; IPI with Itch (has input Itch) PMID:11748237; IPI with UniProtKB:O00308 PMID:11748237; IPI with UniProtKB:P46934 PMID:11748237; 3 more
- Prrg4 (proline rich Gla (G-carboxyglutamic acid) 4 (transmembrane)): enables, ISS; IEA; ISO
- Rapgef2 (Rap guanine nucleotide exchange factor (GEF) 2): enables, ISS; IEA; ISO
- Scnn1a (sodium channel, nonvoltage-gated 1 alpha): enables, IPI with Nedd4 (has input Nedd4) PMID:10212229; IPI with UniProtKB:P46934 PMID:10212229; ISO; IEA
- Scnn1b (sodium channel, nonvoltage-gated 1 beta): enables, IPI with Nedd4 (has input Nedd4) PMID:10212229; IPI with UniProtKB:P46934 PMID:10212229; ISO; IEA
- Scnn1g (sodium channel, nonvoltage-gated 1 gamma): enables, IPI with Nedd4 (has input Nedd4) PMID:10212229; IPI with UniProtKB:P46934 PMID:10212229; ISO; IEA
- Tceal9 (transcription elongation factor A like 9): enables, IPI with Prpf40a (has input Prpf40a) PMID:9171351
- Tnk2 (tyrosine kinase, non-receptor, 2): enables, IPI with UniProtKB:P46934 PMID:20086093
- Trex1 (three prime repair exonuclease 1): enables, IDA PMID:17355961
- Wbp1 (WW domain binding protein 1): enables, IPI with UniProtKB:P46937 PMID:7644498; IEA; ISO
- Wbp2nl (WBP2 N-terminal like): enables, ISS PMID:17289678

Genes annotated directly: enables, ISO (8):
Dnm2, Enah, Ndfip2, Nfe2, Pmepa1, Pparg, Shisa5, Wbp11

Genes annotated directly: enables, IEA; ISO (6):
- Entrep3 (endosomal transmembrane epsin interactor 3)
- Dazap2 (DAZ associated protein 2)
- Traf4 (TNF receptor associated factor 4)
- Trp63 (transformation related protein 63)
- Kif20b (kinesin family member 20B)
- Cdc25c (cell division cycle 25C)

Identifier: GO:0050699
Parent terms: is a protein domain specific binding
